GO term: chondroitin hydrolase activity
Species: Rattus norvegicus
Database: Gene Ontology annotations
Description: Catalysis of the hydrolysis of hexosaminic linkages in chondroitin, a linear polymer structure composed of the repeating disaccharide unit [->4)-D-glucuronic acid-(1->3)-N-acetyl-D-galactosamine-(1-], also written as [->4GlcUA1->3GalNAc1-].
Identifier: GO:0052757
Synonyms: chondroitin endo-beta-galactosaminidase activity
Parent terms: is a endogalactosaminidase activity
Aspect: molecular function
Evidence codes: IEA electronic annotation; ISO sequence orthology

Genes annotated directly (2):
- Hyal1 (hyaluronidase 1): enables, ISO
- Hyal4 (hyaluronidase 4): enables, IEA; ISO
